Set: nuclear-transcribed mRNA catabolic process, exonucleolytic (GO:0000291)
Species: Drosophila melanogaster
Database: FlyEnrichr library GO Biological Process 2018
Set type: genes annotated to a Gene Ontology biological process

Genes (10):
Mtr3, pcm, Polr2G, Pop2, Rrp4, Rrp40, Rrp42, Rrp45, Rrp46, Ski6
